OPA1 (Homo sapiens): relations recorded in curated interaction databases

OPA1 interacts with AAR2 (BioGRID) [PMID 28515276]; AIFM1 (IntAct/BioGRID) [PMID 29568061, 34079125]; AIMP2 (BioGRID) [PMID 35546148]; AKAP1 (BioGRID) [PMID 32877691, 34079125]; ALDH3A2 (BioGRID) [PMID 32877691]; APOO (BioGRID) [PMID 32877691]; APP (BioGRID) [PMID 21244100, 21832049]; ARF6 (BioGRID) [PMID 34079125]; ARHGAP17 (BioGRID) [PMID 26344197]; ARHGAP24 (BioGRID) [PMID 36168627]; ATAD3A (BioGRID) [PMID 32877691]; BET1 (BioGRID) [PMID 33961781]; BNIP3 (IntAct/BioGRID) [PMID 20436456]; BTF3 (BioGRID) [PMID 33644029]; C9orf78 (BioGRID) [PMID 35241646]; CAND1 (IntAct/BioGRID) [PMID 21145461]; CCNF (BioGRID) [PMID 36114006]; CDK9 (BioGRID) [PMID 27684187]; CFTR (IntAct) [PMID 36012204]; CHCHD3 (BioGRID) [PMID 32877691]; CHCHD4 (BioGRID) [PMID 33961781]; CHCHD6 (BioGRID) [PMID 32877691]; CISD1 (BioGRID) [PMID 32877691]; CKMT1A (BioGRID) [PMID 32877691]; CKMT1B (BioGRID) [PMID 32877691].
OPA1 interacts with CLEC16A (BioGRID) [PMID 36538041]; CLEC4D (BioGRID) [PMID 34709727]; CLEC4E (BioGRID) [PMID 34709727]; CLPB (BioGRID) [PMID 31048321, 32877691]; CLUH (BioGRID) [PMID 32877691]; CMKLR1 (BioGRID) [PMID 33961781]; COQ9 (BioGRID) [PMID 27499296]; COX15 (BioGRID) [PMID 32877691]; COX4I1 (IntAct/BioGRID) [PMID 29568061, 32877691, 34079125]; COX5A (BioGRID) [PMID 32877691]; COX6B1 (BioGRID) [PMID 32877691]; CSNK1A1 (BioGRID) [PMID 27684187]; CSTPP1 (BioGRID) [PMID 32877691]; CTDP1 (IntAct/BioGRID) [PMID 31240132]; CUL3 (IntAct/BioGRID) [PMID 21145461, 35563538]; DAPK3 (IntAct/BioGRID) [PMID 32707033]; DEPTOR (BioGRID) [PMID 35216969]; DERL1 (BioGRID) [PMID 34079125]; DIABLO (BioGRID) [PMID 32877691]; DISC1 (IntAct) [PMID 31413325]; DNAJC11 (BioGRID) [PMID 32877691]; DNASE2 (BioGRID) [PMID 22939629]; DUSP22 (BioGRID) [PMID 28675297]; DYRK1A (BioGRID) [PMID 30773093]; ECH1 (BioGRID) [PMID 22939629].
OPA1 interacts with EEF2 (BioGRID) [PMID 26344197]; EFTUD2 (BioGRID) [PMID 28515276]; EGFR (BioGRID) [PMID 24797263]; EGLN3 (BioGRID) [PMID 26972000]; EHD1 (BioGRID) [PMID 26344197]; ELAVL1 (BioGRID) [PMID 19322201]; ENKUR (IntAct/BioGRID) [PMID 30021884]; EP300 (BioGRID) [PMID 33742100]; EPHA1 (IntAct/BioGRID) [PMID 28514442]; ESR2 (BioGRID) [PMID 29509190]; FAM174A (IntAct/BioGRID) [PMID 28514442, 33961781]; FKBP8 (BioGRID) [PMID 32877691]; GBA1 (BioGRID) [PMID 34644545]; GID8 (IntAct/BioGRID) [PMID 27173435, 33961781]; GPR17 (BioGRID) [PMID 33961781]; GPR45 (BioGRID) [PMID 33961781]; GRN (IntAct) [PMID 26370502]; HADHB (BioGRID) [PMID 22939629]; HAPSTR1 (BioGRID) [PMID 33660365]; HAX1 (BioGRID) [PMID 32877691]; HNF4A (BIND) [PMID 14988562]; HSP90AA5P (BioGRID) [PMID 22939629]; HSPA8 (BioGRID) [PMID 27684187, 32687490]; HTRA2 (IntAct/BioGRID) [PMID 22939629, 31617661]; ILF3 (BioGRID) [PMID 22939629].
OPA1 interacts with IMMP1L (IntAct/BioGRID) [PMID 31617661]; IMMP2L (IntAct/BioGRID) [PMID 31617661]; IMMT (BioGRID) [PMID 32877691]; INSYN2A (IntAct/BioGRID) [PMID 28514442]; KAT2B (IntAct) [PMID 24344202]; KIF14 (BioGRID) [PMID 31586073]; KIF23 (BioGRID) [PMID 31586073]; LACTB (IntAct/BioGRID) [PMID 31617661]; LAMTOR1 (BioGRID) [PMID 34079125]; LMBR1L (BioGRID) [PMID 31073040]; LMNB1 (BioGRID) [PMID 34079125]; LRRC49 (BioGRID) [PMID 32877691]; LRRK2 (IntAct/BioGRID) [PMID 24282027, 31046837]; MAPT (IntAct) [PMID 35063084]; MARCHF2 (BioGRID) [PMID 32877691]; MARCHF5 (BioGRID) [PMID 34964862]; MAVS (BioGRID) [PMID 32877691, 35733260]; MCM2 (BioGRID) [PMID 25963833]; MED23 (BioGRID) [PMID 35831314]; MICU2 (BioGRID) [PMID 32877691]; MIGA1 (BioGRID) [PMID 32877691]; MKI67 (IntAct/BioGRID) [PMID 26949251]; MKRN2 (BioGRID) [PMID 32460013]; MME (IntAct/BioGRID) [PMID 17342744]; MMGT1 (BioGRID) [PMID 27342126].
OPA1 interacts with MTX1 (BioGRID) [PMID 32877691]; MTX2 (BioGRID) [PMID 32877691]; MYC (IntAct/BioGRID) [PMID 17353931, 21150319]; MYH10 (BioGRID) [PMID 32877691]; MYO19 (BioGRID) [PMID 32877691]; NDC80 (BioGRID) [PMID 34079125]; NDUFA8 (BioGRID) [PMID 32877691]; NDUFA9 (BioGRID) [PMID 22939629]; NDUFS1 (BioGRID) [PMID 22939629]; NDUFS8 (BioGRID) [PMID 22939629]; NIT2 (BioGRID) [PMID 22939629]; NPM1 (IntAct/BioGRID) [PMID 30021884]; NPTN (BioGRID) [PMID 33961781]; NPTX1 (BioGRID) [PMID 22939629]; NPY2R (IntAct/BioGRID) [PMID 28514442]; NR2C2 (BioGRID) [PMID 30463901]; NR4A2 (IntAct) [PMID 20195357]; NTRK1 (BioGRID) [PMID 25921289]; OCIAD1 (BioGRID) [PMID 32877691]; OMA1 (IntAct/BioGRID) [PMID 31617661]; OPTN (BioGRID) [PMID 31723608]; P2RY10 (BioGRID) [PMID 33961781]; PARL (IntAct/BioGRID) [PMID 31617661]; PHB1 (BioGRID) [PMID 27025967]; PHB2 (BioGRID) [PMID 34079125].
OPA1 interacts with PHIP (BioGRID) [PMID 31753913]; PIH1D1 (BioGRID) [PMID 28515276]; PINK1 (BioGRID) [PMID 31300519]; PLD6 (BioGRID) [PMID 35007762]; PLEKHA4 (BioGRID) [PMID 31091453]; PLGRKT (IntAct/BioGRID) [PMID 29568061, 32877691]; POU1F1 (IntAct/BioGRID) [PMID 30021884]; PRDX3 (IntAct/BioGRID) [PMID 26186194, 28514442, 33961781]; PRKN (BioGRID) [PMID 24244333, 35256949, 35509820]; PTH1R (IntAct/BioGRID) [PMID 28514442]; PTP4A3 (IntAct) [PMID 17353931]; PTPN1 (BioGRID) [PMID 32877691]; PTPN7 (IntAct/BioGRID) [PMID 27880917]; PTPRU (BioGRID) [PMID 28675297]; RARA (BioGRID) [PMID 30021884]; RECQL4 (BioGRID) [PMID 29229926]; RHOA (BioGRID) [PMID 31871319]; RHOB (BioGRID) [PMID 31871319, 34079125]; RIN3 (IntAct) [PMID 31413325]; RNF113A (BioGRID) [PMID 35819319]; RUFY1 (BioGRID) [PMID 36282215]; S100A2 (BioGRID) [PMID 33961781]; S100A6 (BioGRID) [PMID 33961781]; SAMM50 (BioGRID) [PMID 32877691]; SCGN (IntAct/BioGRID) [PMID 26186194, 28514442, 33961781].
OPA1 interacts with SCN2B (IntAct/BioGRID) [PMID 26186194, 28514442, 33961781]; SCO1 (IntAct/BioGRID) [PMID 29568061]; SFXN1 (IntAct/BioGRID) [PMID 29568061, 34079125]; SIRT3 (IntAct) [PMID 24344202]; SLC25A12 (BioGRID) [PMID 32877691]; SLC25A46 (BioGRID) [PMID 28057766]; SLC25A51 (BioGRID) [PMID 32877691]; SMAD2 (IntAct/BioGRID) [PMID 18729074]; SMAD3 (IntAct/BioGRID) [PMID 18729074]; SNAP47 (BioGRID) [PMID 32877691]; SNX21 (BioGRID) [PMID 33961781]; STAU1 (BioGRID) [PMID 30948266]; STXBP1 (IntAct) [PMID 31413325]; TDRKH (BioGRID) [PMID 32877691]; TESC (IntAct) [PMID 31413325]; TIMM13 (BioGRID) [PMID 32877691]; TIMM29 (BioGRID) [PMID 32877691]; TIPARP (BioGRID) [PMID 35439318]; TLR4 (BioGRID) [PMID 32802180]; TOMM40 (BioGRID) [PMID 32877691]; TOMM70 (BioGRID) [PMID 32877691]; TPM1 (BioGRID) [PMID 32877691]; TPM3 (BioGRID) [PMID 32877691]; TPM4 (BioGRID) [PMID 32877691]; TPTE (IntAct/BioGRID) [PMID 28330616].
OPA1 interacts with TPTE2 (BioGRID) [PMID 28675297]; TRABD (BioGRID) [PMID 32877691]; TRIM67 (BioGRID) [PMID 36215168]; UBXN4 (BioGRID) [PMID 32877691]; UNK (BioGRID) [PMID 25737280]; USP30 (BioGRID) [PMID 32877691]; VIPR2 (IntAct/BioGRID) [PMID 28514442, 33961781]; VIRMA (BioGRID) [PMID 29507755]; XRCC3 (IntAct/BioGRID) [PMID 26496610]; YKT6 (BioGRID) [PMID 32877691]; YME1L1 (IntAct/BioGRID) [PMID 31617661, 32877691]; ZNF776 (BioGRID) [PMID 33961781]; ZRANB1 (BioGRID) [PMID 35944360].
OPA1 is in a complex with MED1 (CORUM) [PMID 14576168]; MED10 (CORUM) [PMID 14576168]; MED11 (CORUM) [PMID 14576168]; MED13 (CORUM) [PMID 14576168]; MED13L (CORUM) [PMID 14576168]; MED14 (CORUM) [PMID 14576168]; MED15 (CORUM) [PMID 14576168]; MED16 (CORUM) [PMID 14576168]; MED17 (CORUM) [PMID 14576168]; MED18 (CORUM) [PMID 14576168]; MED19 (CORUM) [PMID 14576168]; MED20 (CORUM) [PMID 14576168]; MED21 (CORUM) [PMID 14576168]; MED22 (CORUM) [PMID 14576168]; MED23 (CORUM) [PMID 14576168]; MED24 (CORUM) [PMID 14576168]; MED25 (CORUM) [PMID 14576168]; MED26 (CORUM) [PMID 14576168]; MED27 (CORUM) [PMID 14576168]; MED29 (CORUM) [PMID 14576168]; MED30 (CORUM) [PMID 14576168]; MED31 (CORUM) [PMID 14576168]; MED4 (CORUM) [PMID 14576168]; MED6 (CORUM) [PMID 14576168]; MED7 (CORUM) [PMID 14576168].
OPA1 is in a complex with MED8 (CORUM) [PMID 14576168].